Organism: Drosophila melanogaster
Source: FlyBase phenotype annotations (phenotypic class, or the anatomical structure affected)

Genes whose perturbation gives this phenotype (2):
- PPO1 (Prophenoloxidase 1): PPO1<Bc> PMID:11161576
- spag (spaghetti): spag<k12101> PMID:24394412

Phenotype: tertiary lobe of embryonic/larval lymph gland
Pair of lymph gland lobes posterior to the secondary lobes. Unlike the more anterior lobes, these are small and elongate. The tertiary lobe is composed of prohemocytes. There may be multiple pairs of these lobes.
Identifier: FBbt:00001671
Synonyms: posterior lymph gland pair; tertiary lobe
Parent terms: is a embryonic/larval lymph gland
